Organism: Homo sapiens
Source: Enrichr library Jensen DISEASES
Set type: genes associated with a disease
Resource: http://diseases.jensenlab.org/

Genes (11):
- CFTR (CF transmembrane conductance regulator)
- CRP (C-reactive protein)
- EDN3 (endothelin 3)
- EDNRB (endothelin receptor type B)
- HTR7 (5-hydroxytryptamine receptor 7)
- ISX (intestine specific homeobox)
- KANTR (KANTR integral membrane protein)
- KIT (KIT proto-oncogene, receptor tyrosine kinase)
- RET (ret proto-oncogene)
- SST (somatostatin)
- TUBE1 (tubulin epsilon 1)

Gene list: Intestinal obstruction
